Organism: Homo sapiens
Source: DoRothEA
Confidence scale: A (highest, curated) to E (lowest, predicted from motifs or co-expression)

Confidence B, negative mode of regulation (317):
ABCA7 ABR ACOT7 ACSF3 ACTRT2 ADCY3 ADGRB1 ADGRD1 ADGRG1 AGAP1 AGAP3 AGPAT2 AGPAT3 AGRN AHDC1 AHRR AKT2 ANK1 ANKRD11 ANO7 AP2A2 APBA2 ARAP1 ARHGAP22 ARHGAP23
ARHGEF1 ARHGEF16 ARHGEF17 ARID1B ASAP1 ASAP2 ASS1 ATP11A ATP2B2 BAHCC1 BAIAP2 BCOR BCR BIN1 BLACE C2CD2 CACNA1A CACNA1I CAMK2B CASZ1 CBFA2T3 CBX8 CCNY CDC42EP4 CDH22
CDH23 CFAP46 CHD5 CHST8 CLIP2 CLTCL1 COL13A1 COL16A1 COL18A1 COL26A1 COL27A1 CPNE5 CRTC1 CSNK1D CTNNA1 CUX1 CUX2 CXXC5 DCAKD DENND1A DGCR8 DGKZ DIP2C DISP3 DLG5
DLGAP4 DNAH17 DNAJB12 DNAJB6 DNM1 DPP6 DYSF EEIG1 EHD1 ELL EPB41L1 EPHA2 EPHB2 EPHB4 ERGIC1 FADS2 FAM178B FAM78A FBLN2 FBRS FBRSL1 FGFR3 FIBCD1 FLNC FRMD1
FTCD GABBR2 GAK GLI2 GNAO1 GNAZ GRIN1 GRIP2 GRM4 GSE1 GSN HDAC4 HDAC5 HK1 HPCAL1 HSPG2 IGF1R IGSF21 IQSEC1 IQSEC2 ITGB2 ITPK1 ITPKB ITPR1 KCNAB2
KCNH2 KCNN3 KCNQ1 KCNQ2 KCP KDM2B KIAA0513 KIF1A KLHL29 KSR1 LAMA5 LAMC3 LDLRAP1 LGR6 LHFPL2 LHX3 LINC00322 LINGO1 LMNA LMTK1 LPCAT1 LTBP3 LTBP4 MACF1 MAD1L1
MAP2K2 MCF2L MDGA1 MED15 MEGF11 MEGF6 MGAT3 MICAL3 MICALL2 MKNK2 MLXIPL MSI2 MTCL1 MTCL2 MYO15B MYO18A MYO7A MYOM3 MYT1L NACC2 NADK NCOR2 NCS1 NDST1 NEDD4L
NFASC NFIC NFIX NHSL3 NOL4L NOTCH1 NRXN2 NTNG2 NTRK1 NUP210 OBSCN OSBPL5 PACSIN1 PCBP3 PCSK6 PDE2A PDGFRB PDXK PFKL PFKP PGBD5 PI4KA PIEZO1 PIP5K1C PITPNM2
PITPNM3 PLA2G6 PLCG2 PLCH2 PLEC PLEKHG5 PLXNA2 PLXND1 PNPLA7 POLE POR PPARGC1B PPIL2 PPM1F PRDM16 PRKAG2 PRKAR1B PRKCE PRKCZ PRR5 PSD4 PTK7 PTPRF PTPRU PVT1
PXN RAB11FIP3 RADIL RALGDS RALGPS1 RAP1GAP RASGEF1A RBFOX3 RBM19 RET RGS12 RGS3 RNF220 ROR2 RPH3AL RPS6KA1 RPS6KA2 RPTOR RTN4R RUNX1 RXRA RYR1 SARDH SBNO2 SCARB1
SDC3 SDK2 SEC14L1 SEPTIN9 SH3TC1 SKI SLC12A7 SLC22A23 SLC25A10 SLC38A10 SLC66A1 SLC6A18 SLC6A6 SLC9A1 SMAD3 SMAD7 SMARCD3 SMOC2 SND1 SORCS2 SPEG SPSB1 SRC SSBP3 SSPOP
STK32C STX1A SYNJ2 SYNPO TACC2 TACC3 TANGO2 TBCD TBX1 TCERG1L TCF3 TESC TFEB TLE3 TMEM132B TMEM201 TNS1 TNS3 TOP3B TP73 TRAPPC9 TRIO TSNARE1 TTC7A TTYH3
TXNRD2 UBAC1 UNC5A VAV2 WDR86 WNK2 WNT4 WNT7A XXYLT1 YEATS2 ZBTB16 ZBTB7C ZC3H18 ZFYVE28 ZMIZ1 ZNF469 ZNF608

Transcription factor: ZNF263 (zinc finger protein 263)
